Disease: familial digital arthropathy-brachydactyly
Species: Homo sapiens
Database: GenCC gene-disease validity submissions
Identifier: MONDO:0011732

Genes (1):
- TRPV4 (transient receptor potential cation channel subfamily V member 4): supportive (autosomal dominant, Orphanet) PMID:21964574 PMID:24830047
